Organism: Homo sapiens
Source: ChEA3 tissue library, colon
Content: genes co-expressed with the factor in samples of this tissue

Co-expressed genes (300):
LOXL2, COL1A1, PRRX2, GPR176, KIFC3, LGALS1, CD248, PLPP4, MRC2, PLAU, LCE2A, COL1A2, TBX2, ADAM19, F3, LCE2C, SPARC, COL12A1, SPOCD1, ADAMTS12, PCDH18, ALPK2, GBX2, RIPOR3, WNT5B,
PAMR1, RUSC2, TSPAN4, SYDE1, FAM20C, FOXL1, KLHL29, SYPL2, LCE2B, ANXA5, GLT8D2, KRT34, FSTL1, CSGALNACT2, ARSI, CD44, LYPD1, PLAT, UCN2, INS-IGF2, COL5A1, PDCD1LG2, ECM1, KRTAP1-5, EFEMP2,
LRRC15, WNT5A, BMERB1, PSG5, ADAMTS19, COPZ2, BDKRB1, FSTL3, LHFPL6, IKBIP, TMEM158, COLEC10, ADAMTS5, GPX8, TMEM119, P3H2, KIRREL1, NSG1, MRAS, RTL3, LPAR3, COL7A1, RP11-100G15.7, HS3ST3A1, CTHRC1,
CHN1, B3GNT9, COL5A2, COL6A3, IGFBP7, HBBP1, PRAF2, KRTAP2-1, ITGA8, KRTAP17-1, COL6A1, SLC14A1, MSC, ANTXR1, OSMR, EVA1A, AC108463.2, LBH, CHAC1, WFDC1, VAT1L, FAM167A, VASN, KCNH1, ABLIM3,
FZD2, AC004129.7, ADAMTS2, RECK, SLC39A13, C1orf198, STMN1P2, SH3RF3, TOX2, RTP3, PDCL2P2, CERCAM, PDGFC, LOC102723475, FIBIN, RTL8B, LCE4A, ACVR1, KRTAP4-12, MGARP, AHRR, GLIS2, MMP2, ACKR3, DEGS1,
PALM2AKAP2, NETO1, CBLN2, OLFML1, STC2, STK32B, KIF26B, FOXF1, SHISA4, SYNGR1, CAV2, SERPINH1, EHD2, ZNF512B, BDNF, CD274, RGS20, SAMD14, DKK3, TWSG1, ADAMTS7, HIGD1AP11, PCSK6, DRAM1, PEA15,
PXDN, ASAP1, PTGER1, WWC2, CAV1, SIX1, FKBP10, SPRY4, OR7E47P, COL27A1, PDLIM4, FNDC4, GLI2, PDGFRB, KISS1, RTL8C, INMT, C2CD2, COL11A1, RFTN1, ST3GAL5, SSH1, SCARF2, SLC12A4, LOXL1,
ABCC1, LRRC17, CDR2L, TUBB6, SLC16A6, ERFE, TCF21, MMP14, CORO2B, RP11-298A10.2, LOXL3, MAMLD1, TFAP2A, SLC16A2, FGFR1, TMEM130, SHC1, RBMS1, GFRA1, CSDC2, CPZ, BACE1, TRPA1, ADAMTS14, HEG1,
TNFRSF12A, CMTM3, SPON2, ADAMTS1, CHRM2, TRAM1, ANGPT1, RUNX1, PITX1, PCOLCE, IGDCC4, FJX1, RP11-989E6.13, ITGB5, EHD3, PVR, KCNF1, CNRIP1, ANXA6, BEX3, TPM2, OGFRL1, TMTC1, MTCL2, CTA-253N17.1,
ZYX, F2R, VKORC1, RPL23AP84, PLBD2, NNMT, MFGE8, EVA1B, CALU, MYOZ1, RIPOR1, AC006960.5, NCKAP5, LAMC1, DLC1, GRINA, CLEC11A, FZD8, ATP10A, SLC41A1, SYT15, FILIP1L, DLL4, FBLN5, MTSS2,
PCDHGA4, SCN3A, PPME1, NUMBL, P3H3, TRBV7-5, MASP1, CTD-2228K2.1, GGN, H2BW2, AC009963.3, TRAM2, RAI14, VEGFC, TP53I11, TPBG, GALNT18, HOMER3, RAI1, RP11-217F16.1, UMODL1, LCAT, RFLNB, KCNK9, OR10J6P,
ARMC9, CAVIN3, ACTN1, PODN, FLT1, RP11-686D22.3, SALL1, VIM, MXRA8, AKR1B1, ADGRA2, DSE, NTF3, MYADM, GDF6, PLOD1, POPDC3, EMP3, PDE1C, DUSP7, RP11-521C10.1, NCDN, ABCC4, GPC1, CDC42EP1

Transcription factor: ZNF469 (zinc finger protein 469)
